Gene list: miz1
Species: Homo sapiens
Database: Harmonizome dataset GeneRIF Biological Term Annotations
Set type: biological term
Association: gene-biological term associations from literature-supported statements describing functions of genes
Measurement: association by literature curation

Genes (17):
ARNT AURKA BCL2 CDKN1A CDKN2A CDKN2B LRRN3 MAGEA4 MAPK8 MXD4 MXI1 MYC MYCN TAF5L TNF TOPBP1 ZBTB17
